Organism: Dictyostelium discoideum
Source: Gene Ontology annotations
Aspect: cellular component
Evidence codes: IBA biological aspect of ancestor

Genes annotated directly (3):
- snrpD1 (LSM domain-containing protein): part of, IBA
- snrpD3 (LSM domain-containing protein): part of, IBA
- snrpG (LSM domain-containing protein): part of, IBA

Further genes annotated to more specific terms (4):
- gemin2 (component of gems 2)
- ddx20 (DEAD/DEAH box helicase)
- strap (WD40 repeat-containing protein)
- gemin5 (component of gems 5)

GO term: SMN-Sm protein complex
A protein complex formed by the association of several methylated Sm proteins with the SMN complex; the latter contains the survival motor neuron (SMN) protein and at least eight additional integral components, including the Gemin2-8 and unrip proteins; additional proteins, including galectin-1 and galectin-3, are also found in the SMN-SM complex. The SMN-Sm complex is involved in spliceosomal snRNP assembly in the cytoplasm.
Identifier: GO:0034719
Parent terms: is a Sm-like protein family complex; part of cytoplasm
Child terms with annotated genes: SMN complex (4)
